Tropical pancreatitis
Homo sapiens, Orphanet rare diseases and associated genes

A rare pancreatic disease of juvenile onset occurring mainly in tropical developing countries and characterized by chronic non-alcoholic pancreatitis manifesting with abdominal pain, steatorrhea and fibrocalculous pancreatopathy. It is also commonly associated with the development of pancreatic calculi and pancreatic cancer at a much higher frequency than seen in ordinary chronic pancreatitis.

Identifier: ORPHA:103918
Parent terms: is a Rare pancreatic disease

Associated genes (2):
- CTRC (chymotrypsin C): major susceptibility factor, PMID:22580415 PMID:19404200
- SPINK1 (serine peptidase inhibitor Kazal type 1): major susceptibility factor, PMID:12360463 PMID:12011155
